Organism: Homo sapiens
Source: Harmonizome dataset GeneRIF Biological Term Annotations
Set type: biological term
Association: gene-biological term associations from literature-supported statements describing functions of genes
Measurement: association by literature curation

Genes (202):
ADA ADIPOQ ADIPOR1 ADIPOR2 ADM ADM2 AGER AKT1 ANXA4 APLN APOA1 AQP2 AREG ASPH B4GALT1 BAX BDNF BMPR2 BSG BYSL C2CD4B C3 CALCA CALCRL CASP1
CASQ2 CCL17 CCR2 CCR5 CD55 CDH1 CEBPB CGB1 CGB2 CGB3 CKM CLDN4 CORIN CRABP2 CRP CTSB CTSD CTSG CXCL10 CXCL11 CXCR1 CXCR4 CYP19A1 CYP2C19 DKK1
DLL4 DPP4 DRD2 EDN1 EFNA1 EMP2 ESR1 ESRRA F12 F5 FAAH FAS FBLN1 FCGR3A FGF1 FGF4 FN1 FOXO1 FUT7 GHRL GJB2 GJB6 GLRX HBEGF HGF
HLA-DQA1 HLA-E HLA-G HOXA10 HOXA11 HPSE HPSE2 HTR1A ICAM1 IFNG IHH IL10 IL11 IL13 IL15 IL18 IL1B IL2 IL4 IL6 IL6ST INHBA INHBC INHBE ITGA3
ITGA4 ITGAV ITGB1 ITGB3 KAT2B KLF13 KLF9 LEFTY1 LEFTY2 LEP LEPR LGALS1 LGALS3 LIF LIFR MAOA MEIS1 MFAP2 MFAP5 MFGE8 MMP14 MMP2 MMP26 MMP9 MUC1
MUC16 MUC4 NCAM1 NCR1 NOS2 NOS3 NPPA NPPB NRP1 NTF3 P2RY12 PAEP PAPPA PCSK5 PGR PHB2 PLAC1 PON1 PPARD PPARG PPIA PRKAG2 PRL PRM2 PROK1
PROKR2 PTGS2 PTK2 PTX3 RHOA RNASE3 RXFP1 S100P SCNN1A SCNN1B SCNN1G SELL SERPINE1 SERPINE2 SFRP4 SGK1 SLC26A4 SLC6A4 SNAI1 SNAI2 SPP1 STAT3 SWAP70 TGM2 TIMP1
TIMP2 TIMP4 TLR2 TLR5 TM4SF4 TMPRSS3 TNF TNFAIP6 TNFSF10 TNFSF12 TNNI2 TNNI3 TNNT2 TP53 TRO TWIST1 TXN UPK1B VASP VCAM1 VEGFA VHL VKORC1 VTN VWF
WT1 ZEB2

Gene list: implantation
